Gene set: IL13RA2
Species: Homo sapiens
Database: Harmonizome dataset Pathway Commons Protein-Protein Interactions
Description: interleukin 13 receptor, alpha 2. The protein encoded by this gene is closely related to Il13RA1, a subuint of the interleukin 13 receptor complex. This protein binds IL13 with high affinity, but lacks cytoplasmic domain, and does not appear to function as a signal mediator. It is reported to play a role in the internalization of IL13. [provided by RefSeq, Jul 2008] (NCBI Entrez Gene Database, 3598)
Link: http://www.ncbi.nlm.nih.gov/gene/3598
Set type: interacting protein
Association: protein-protein associations from low-throughput or high-throughput protein-protein interaction data
Measurement: association by data aggregation

Genes (56):
ATP6V0A2, ABCC4, PIK3CB, PTPRJ, IL13, ADGRL4, PLPP2, SLCO3A1, FAP, IRS2, SLC15A4, BSG, CLDND1, TMEM87A, LAMP2, CD59, SLC43A3, PACC1, SLC7A1, CD47, UBC, EMP1, SCARB2, MPZL2, MPZL1,
GLMP, ATP1B3, ICAM2, LAMP1, SHC1, SLC11A2, SLC12A2, CD63, LNPEP, SLA2, SOS2, CD40, NPTN, PRNP, TMEM181, SLC36A4, SPPL2A, NPC1, SLC9A7, SLC46A1, SOS1, SYPL1, IRS1, SLC29A1, SLC3A2,
JAK3, PIK3CA, EMP3, HGSNAT, IL4, TSPAN3
